Gene list: non-Suppressive Treg-Cell in Diabetes Mellitus Type 1
Species: Homo sapiens
Database: Enrichr library Elsevier Pathway Collection
Set type: genes taking part in a curated pathway
Resource: http://www.transgene.ru/disease-pathways/

Genes (50):
BCL10 CARD11 CD247 CD3D CD3E CD3G CD4 CD86 CTLA4 FCER1G FOXP3 FYN GRAP2 GRB2 IFNG IL17A IL2 IL2RA IL2RB IL2RG ITPR1 JAK1 JAK3 LAT LCK
MALT1 MAP2K1 MAP2K2 MAP2K7 MAP3K7 MAPK1 MAPK14 MAPK3 MAPK9 NFKBIA PLCG1 PRKCQ PTPN6 PTPRC RAF1 SMAD3 SOS1 STAT5A TGFB1 TGFBR1 TGFBR2 TRA TRAF6 TRB ZAP70
